GO term: regulation of protein complex stability
Species: Canis lupus familiaris
Database: Gene Ontology annotations
Description: Any process that affects the structure and integrity of a protein complex by altering the likelihood of its assembly or disassembly.
Identifier: GO:0061635
Parent terms: is a regulation of biological quality
Aspect: biological process
Evidence codes: IEA electronic annotation

Genes annotated directly: involved in, IEA (5):
- LUZP1 (leucine zipper protein 1)
- NCLN (nicalin)
- CSTPP1 (centriolar satellite-associated tubulin polyglutamylase complex regulator 1)
- TRAPPC11 (trafficking protein particle complex subunit 11)
- ATG14 (autophagy related 14)
